Disease: developmental and epileptic encephalopathy 30
Species: Danio rerio
Database: Alliance of Genome Resources disease annotations
Description: A developmental and epileptic encephalopathy characterized by onset in the first few months of life of refractory seizures andseverely impaired or absent developmental progress that has material basis in heterozygous mutation in the SIK1 gene on chromosome 21q22.
Identifier: DOID:0080465
Synonyms: DEE30; early infantile epileptic encephalopathy 30; EIEE30
Parent terms: is a early infantile epileptic encephalopathy; is a autosomal dominant disease; is a developmental and epileptic encephalopathy
Evidence codes: IEA electronic annotation

Associated genes (1):
- sik1 (salt-inducible kinase 1): implicated via orthology, IEA based on SIK1 (Hsa)
